Organism: Caenorhabditis elegans
Source: Alliance of Genome Resources disease annotations
Evidence codes: IEA electronic annotation

Associated genes (1):
- top-3A (DNA topoisomerase 3): implicated via orthology, IEA based on TOP3A (Hsa)

Disease: autosomal recessive progressive external ophthalmoplegia with mitochondrial DNA deletions 5
A chronic progressive external ophthalmoplegia that has material basis in homozygous or compound heterozygous mutation in the TOP3A gene on chromosome 17p11.2.
Identifier: DOID:0111524
Synonyms: PEOB5; progressive external ophthalmoplegia, autosomal recessive 5
Parent terms: is a Progressive External Ophthalmoplegia with Mitochondrial DNA Deletions, Autosomal Recessive
